Organism: Homo sapiens
Source: HGNC gene groups

Members (6):
- HELQ (helicase, POLQ like)
- ERCC3 (ERCC excision repair 3, TFIIH core complex helicase subunit)
- INO80 (INO80 complex ATPase subunit)
- HELLS (helicase, lymphoid specific)
- ASCC3 (activating signal cointegrator 1 complex subunit 3)
- DHX36 (DEAH-box helicase 36)

Further genes annotated to more specific terms (64):
DDX21, DHX40, EIF4A1, RTEL1, FANCM, DDX60, DHX33, DDX51, DDX60L, DDX18, DHX29, DHX15, DDX17, DHX16, DDX49, DDX20, DDX41, DDX27, DDX3Y, DHX9, DHX32, MTREX, DDX46, DDX55, DDX12P,
RIGI, DDX56, DDX28, DHX30, DDX50, DDX59, DDX43, DDX19A, DDX11, DDX54, DHX8, BRIP1, DHX57, DHX35, EIF4A3, DHX58, DHX37, DDX23, DDX31, DHX34, DDX5, DDX6, ERCC2, DDX3X, EIF4A2,
DDX52, DDX53, DDX39B, DDX25, DDX42, DDX4, DDX47, DDX10, DHX38, DDX19B, SKIC2, DDX24, DDX39A, DDX1

Gene group: DexD/H helicases (DEXD)
Identifier: HGNC group 3332
Parent terms: subgroup of Helicases
Child terms with annotated genes: DEAD-box helicases (DDX) (41); DEAH-box helicases (DHX) (21); Ski2 like RNA helicases (4)
